POU2F2 (POU class 2 homeobox 2)
Homo sapiens, TransmiR v3, ChIP-seq

Level 1: binding at a predicted promoter (279):
hsa-mir-9-2, hsa-mir-3128, hsa-mir-4441, hsa-mir-151a, hsa-mir-12136, hsa-mir-6837, hsa-mir-5190, hsa-mir-6764, hsa-mir-4538, hsa-mir-12126, hsa-mir-1231, hsa-mir-3648-2, hsa-mir-492, hsa-mir-4522, hsa-mir-4732, hsa-mir-95, hsa-mir-4500, hsa-mir-1825, hsa-mir-548al, hsa-mir-626, hsa-mir-6760, hsa-mir-6871, hsa-mir-5194, hsa-mir-4672, hsa-mir-548bb,
hsa-mir-6731, hsa-mir-4477a, hsa-mir-6073, hsa-mir-6863, hsa-mir-613, hsa-mir-6883, hsa-mir-941-3, hsa-mir-4638, hsa-mir-564, hsa-mir-4493, hsa-mir-4440, hsa-mir-4665, hsa-mir-144, hsa-mir-4443, hsa-mir-24-2, hsa-mir-3184, hsa-mir-2467, hsa-mir-4496, hsa-mir-635, hsa-mir-615, hsa-mir-4757, hsa-mir-1284, hsa-mir-3529, hsa-mir-4487, hsa-mir-663a,
hsa-mir-10a, hsa-mir-4505, hsa-mir-4489, hsa-mir-10392, hsa-mir-5571, hsa-mir-4263, hsa-mir-5693, hsa-mir-4659b, hsa-mir-6754, hsa-mir-548j, hsa-mir-4999, hsa-mir-1302-3, hsa-mir-12130, hsa-mir-555, hsa-mir-7845, hsa-mir-12122, hsa-mir-6724-1, hsa-mir-4420, hsa-mir-6770-2, hsa-mir-7109, hsa-mir-4688, hsa-mir-3137, hsa-mir-4779, hsa-mir-5700, hsa-mir-4452,
hsa-mir-4703, hsa-mir-4466, hsa-mir-5684, hsa-mir-1271, hsa-mir-3925, hsa-mir-5696, hsa-mir-6826, hsa-mir-4256, hsa-mir-142, hsa-mir-4736, hsa-mir-4281, hsa-mir-10394, hsa-mir-3138, hsa-mir-4728, hsa-mir-4316, hsa-mir-5188, hsa-mir-3926-1, hsa-mir-3155a, hsa-mir-4764, hsa-mir-330, hsa-mir-6090, hsa-mir-4746, hsa-mir-548h-2, hsa-mir-9-3, hsa-mir-5087,
hsa-mir-2276, hsa-mir-6829, hsa-mir-103a-1, hsa-mir-6755, hsa-mir-3684, hsa-mir-342, hsa-mir-5787, hsa-mir-4687, hsa-mir-548ay, hsa-mir-4660, hsa-mir-7850, hsa-mir-4526, hsa-mir-4437, hsa-mir-670, hsa-mir-451a, hsa-mir-5692a-2, hsa-mir-3942, hsa-mir-10522, hsa-mir-661, hsa-mir-5195, hsa-mir-766, hsa-mir-3183, hsa-mir-4796, hsa-mir-4507, hsa-mir-3680-1,
hsa-mir-548aa-2, hsa-mir-4537, hsa-mir-3912, hsa-mir-23a, hsa-mir-3158-2, hsa-mir-107, hsa-mir-8070, hsa-mir-6511a-2, hsa-mir-5004, hsa-mir-3915, hsa-mir-5196, hsa-mir-1183, hsa-mir-3945, hsa-mir-1234, hsa-mir-6738, hsa-mir-3188, hsa-mir-8085, hsa-mir-6800, hsa-mir-4659a, hsa-mir-10401, hsa-mir-4640, hsa-mir-8075, hsa-mir-1303, hsa-mir-3609, hsa-mir-3190,
hsa-mir-8064, hsa-mir-200c, hsa-mir-3180-1, hsa-mir-4451, hsa-mir-6080, hsa-mir-6529, hsa-mir-548f-3, hsa-mir-640, hsa-mir-8086, hsa-mir-190a, hsa-mir-3180-4, hsa-mir-146b, hsa-mir-1237, hsa-mir-548u, hsa-mir-4258, hsa-mir-6076, hsa-mir-6810, hsa-mir-4531, hsa-mir-4477b, hsa-mir-1302-10, hsa-mir-4668, hsa-mir-4726, hsa-mir-3913-1, hsa-mir-5692c-2, hsa-mir-921,
hsa-mir-139, hsa-mir-2355, hsa-mir-6075, hsa-mir-26b, hsa-mir-4439, hsa-mir-6806, hsa-mir-4645, hsa-mir-548bc, hsa-mir-3180-3, hsa-mir-196a-2, hsa-mir-4676, hsa-mir-3605, hsa-mir-27a, hsa-mir-4712, hsa-mir-4667, hsa-mir-1843, hsa-mir-181d, hsa-mir-941-5, hsa-mir-1225, hsa-mir-12128, hsa-mir-6822, hsa-mir-3943, hsa-mir-12114, hsa-mir-6761, hsa-mir-3648-1,
hsa-mir-5010, hsa-mir-223, hsa-mir-4669, hsa-mir-3927, hsa-mir-548ak, hsa-mir-3610, hsa-mir-5191, hsa-mir-2115, hsa-mir-197, hsa-mir-3143, hsa-mir-3145, hsa-mir-3124, hsa-mir-6077, hsa-mir-632, hsa-mir-129-2, hsa-mir-4492, hsa-mir-4497, hsa-mir-548o, hsa-mir-10395, hsa-mir-6796, hsa-mir-603, hsa-mir-6813, hsa-mir-3150a, hsa-mir-3180-5, hsa-mir-10396a,
hsa-mir-548z, hsa-mir-642a, hsa-mir-3675, hsa-mir-639, hsa-mir-4519, hsa-mir-12127, hsa-mir-4754, hsa-mir-4254, hsa-mir-28, hsa-mir-568, hsa-mir-941-2, hsa-mir-7856, hsa-mir-4324, hsa-mir-6721, hsa-mir-29c, hsa-mir-3150b, hsa-mir-4539, hsa-mir-12119, hsa-mir-548f-5, hsa-mir-3186, hsa-mir-10397, hsa-mir-6859-2, hsa-mir-3681, hsa-mir-941-1, hsa-mir-6784,
hsa-mir-4674, hsa-mir-181c, hsa-mir-4323, hsa-mir-6513, hsa-mir-3679, hsa-mir-8063, hsa-mir-10393, hsa-mir-4530, hsa-mir-3913-2, hsa-mir-6872, hsa-mir-3928, hsa-mir-4683, hsa-mir-3975, hsa-mir-4425, hsa-mir-4650-1, hsa-mir-4802, hsa-mir-6879, hsa-mir-645, hsa-mir-941-4, hsa-mir-6887, hsa-mir-4513, hsa-mir-3661, hsa-mir-548at, hsa-mir-3667, hsa-mir-3180-2,
hsa-mir-4514, hsa-mir-29b-2, hsa-mir-1976, hsa-mir-141

Level 2: binding at a promoter supported by high-throughput data (329):
hsa-let-7a-1 hsa-let-7d hsa-let-7f-1 hsa-let-7f-2 hsa-let-7g hsa-let-7i hsa-mir-1180 hsa-mir-1200 hsa-mir-1227 hsa-mir-1236 hsa-mir-1243 hsa-mir-1244-1 hsa-mir-1248 hsa-mir-1254-1 hsa-mir-1255b-2 hsa-mir-1273d hsa-mir-1273h hsa-mir-128-1 hsa-mir-1281 hsa-mir-1285-1 hsa-mir-1288 hsa-mir-1289-1 hsa-mir-1290 hsa-mir-1291 hsa-mir-1292
hsa-mir-1293 hsa-mir-1294 hsa-mir-1296 hsa-mir-1302-4 hsa-mir-1304 hsa-mir-1307 hsa-mir-1343 hsa-mir-140 hsa-mir-146a hsa-mir-147b hsa-mir-148b hsa-mir-1539 hsa-mir-155 hsa-mir-15a hsa-mir-15b hsa-mir-16-1 hsa-mir-16-2 hsa-mir-17 hsa-mir-181a-2 hsa-mir-181b-2 hsa-mir-186 hsa-mir-18a hsa-mir-1909 hsa-mir-191 hsa-mir-1913
hsa-mir-1914 hsa-mir-196b hsa-mir-19a hsa-mir-19b-1 hsa-mir-20a hsa-mir-21 hsa-mir-210 hsa-mir-22 hsa-mir-2909 hsa-mir-301a hsa-mir-3064 hsa-mir-30b hsa-mir-30c-1 hsa-mir-30d hsa-mir-30e hsa-mir-3115 hsa-mir-3121 hsa-mir-3122 hsa-mir-3130-2 hsa-mir-3140 hsa-mir-3142 hsa-mir-3146 hsa-mir-3153 hsa-mir-3157 hsa-mir-3160-1
hsa-mir-3162 hsa-mir-3164 hsa-mir-3165 hsa-mir-3173 hsa-mir-3174 hsa-mir-3175 hsa-mir-3181 hsa-mir-3192 hsa-mir-3198-2 hsa-mir-3199-2 hsa-mir-32 hsa-mir-320a hsa-mir-320b-2 hsa-mir-324 hsa-mir-33a hsa-mir-3607 hsa-mir-361 hsa-mir-3611 hsa-mir-3613 hsa-mir-3614 hsa-mir-3615 hsa-mir-3651 hsa-mir-3652 hsa-mir-3654 hsa-mir-3655
hsa-mir-3656 hsa-mir-3662 hsa-mir-3677 hsa-mir-3909 hsa-mir-3910-2 hsa-mir-3917 hsa-mir-3940 hsa-mir-423 hsa-mir-425 hsa-mir-4295 hsa-mir-4308 hsa-mir-4315-1 hsa-mir-4422 hsa-mir-4434 hsa-mir-4438 hsa-mir-4444-1 hsa-mir-4446 hsa-mir-4448 hsa-mir-4449 hsa-mir-4453 hsa-mir-4457 hsa-mir-4459 hsa-mir-4482 hsa-mir-4485 hsa-mir-4506
hsa-mir-4511 hsa-mir-4512 hsa-mir-4515 hsa-mir-4517 hsa-mir-4518 hsa-mir-4523 hsa-mir-454 hsa-mir-4639 hsa-mir-4642 hsa-mir-4644 hsa-mir-4646 hsa-mir-4651 hsa-mir-4657 hsa-mir-4666a hsa-mir-4673 hsa-mir-4685 hsa-mir-4690 hsa-mir-4691 hsa-mir-4695 hsa-mir-4706 hsa-mir-4709 hsa-mir-4721 hsa-mir-4723 hsa-mir-4727 hsa-mir-4738
hsa-mir-4742 hsa-mir-4745 hsa-mir-4748 hsa-mir-4750 hsa-mir-4751 hsa-mir-4753 hsa-mir-4755 hsa-mir-4761 hsa-mir-4765 hsa-mir-4771-2 hsa-mir-4773-1 hsa-mir-4781 hsa-mir-4782 hsa-mir-4800 hsa-mir-4804 hsa-mir-484 hsa-mir-491 hsa-mir-499a hsa-mir-5001 hsa-mir-5006 hsa-mir-5009 hsa-mir-5047 hsa-mir-5088 hsa-mir-5089 hsa-mir-5091
hsa-mir-5094 hsa-mir-5187 hsa-mir-544b hsa-mir-548aw hsa-mir-548d-1 hsa-mir-548e hsa-mir-548o-2 hsa-mir-548p hsa-mir-550a-2 hsa-mir-558 hsa-mir-5582 hsa-mir-5584 hsa-mir-5585 hsa-mir-569 hsa-mir-5690 hsa-mir-5695 hsa-mir-5697 hsa-mir-5706 hsa-mir-571 hsa-mir-580 hsa-mir-581 hsa-mir-583 hsa-mir-586 hsa-mir-588 hsa-mir-590
hsa-mir-593 hsa-mir-597 hsa-mir-6070 hsa-mir-611 hsa-mir-612 hsa-mir-6125 hsa-mir-6132 hsa-mir-6133 hsa-mir-616 hsa-mir-623 hsa-mir-629 hsa-mir-630 hsa-mir-636 hsa-mir-637 hsa-mir-638 hsa-mir-641 hsa-mir-643 hsa-mir-647 hsa-mir-650 hsa-mir-6501 hsa-mir-6506 hsa-mir-6511a-1 hsa-mir-6511b-1 hsa-mir-6511b-2 hsa-mir-6514
hsa-mir-6515 hsa-mir-6516 hsa-mir-658 hsa-mir-659 hsa-mir-6726 hsa-mir-6728 hsa-mir-6729 hsa-mir-6732 hsa-mir-6733 hsa-mir-6741 hsa-mir-6748 hsa-mir-6749 hsa-mir-6750 hsa-mir-6752 hsa-mir-6758 hsa-mir-6759 hsa-mir-6762 hsa-mir-6765 hsa-mir-6766 hsa-mir-6769a hsa-mir-6770-1 hsa-mir-6770-3 hsa-mir-6774 hsa-mir-6775 hsa-mir-6779
hsa-mir-6780b hsa-mir-6781 hsa-mir-6783 hsa-mir-6785 hsa-mir-6786 hsa-mir-6787 hsa-mir-6789 hsa-mir-6790 hsa-mir-6791 hsa-mir-6793 hsa-mir-6797 hsa-mir-6798 hsa-mir-6799 hsa-mir-6801 hsa-mir-6802 hsa-mir-6803 hsa-mir-6804 hsa-mir-6805 hsa-mir-6807 hsa-mir-6812 hsa-mir-6816 hsa-mir-6821 hsa-mir-6823 hsa-mir-6824 hsa-mir-6825
hsa-mir-6831 hsa-mir-6832 hsa-mir-6833 hsa-mir-6834 hsa-mir-6835 hsa-mir-6838 hsa-mir-6839 hsa-mir-6840 hsa-mir-6844 hsa-mir-6847 hsa-mir-6848 hsa-mir-6849 hsa-mir-6850 hsa-mir-6851 hsa-mir-6852 hsa-mir-6853 hsa-mir-6859-3 hsa-mir-6866 hsa-mir-6870 hsa-mir-6873 hsa-mir-6874 hsa-mir-6877 hsa-mir-6878 hsa-mir-6881 hsa-mir-6884
hsa-mir-6885 hsa-mir-6886 hsa-mir-6889 hsa-mir-6891 hsa-mir-6892 hsa-mir-6894 hsa-mir-6895 hsa-mir-7-1 hsa-mir-7106 hsa-mir-7107 hsa-mir-7111 hsa-mir-7113 hsa-mir-761 hsa-mir-762 hsa-mir-769 hsa-mir-7705 hsa-mir-7847 hsa-mir-7976 hsa-mir-8072 hsa-mir-8077 hsa-mir-8082 hsa-mir-877 hsa-mir-92a-1 hsa-mir-933 hsa-mir-937
hsa-mir-939 hsa-mir-940 hsa-mir-942 hsa-mir-98
